aggrephagy
Homo sapiens, Harmonizome dataset GO Biological Process Annotations 2025

Selective degradation of protein aggregates by macroautophagy. (Gene Ontology, GO_0035973)

Link: http://amigo.geneontology.org/amigo/term/GO:0035973
Set type: biological process
Association: gene-biological process associations from curated gene annotations
Measurement: association by literature curation

Genes (10):
- UBQLN1 (ubiquilin 1)
- WDR81 (WD repeat domain 81)
- WDFY3 (WD repeat and FYVE domain containing 3)
- ATG5 (autophagy related 5)
- ATG4C (autophagy related 4C cysteine peptidase)
- MAP1LC3C (microtubule associated protein 1 light chain 3 gamma)
- SQSTM1 (sequestosome 1)
- ATG4B (autophagy related 4B cysteine peptidase)
- ATG4A (autophagy related 4A cysteine peptidase)
- ATG4D (autophagy related 4D cysteine peptidase)
